Gene set: Signaling By NOTCH2 R-HSA-1980145
Species: Homo sapiens
Database: Enrichr library Reactome 2022
Set type: genes taking part in a curated pathway
Resource: https://reactome.org/download-data

Genes (32):
ADAM10, APH1A, APH1B, CNTN1, CREB1, DLL1, DLL4, EP300, FCER2, GATD3, GZMB, HES5, JAG1, JAG2, MAML1, MAML2, MAML3, MAMLD1, MIB1, MIB2, NCSTN, NEURL1, NEURL1B, NOTCH2, PSEN1,
PSEN2, PSENEN, RBPJ, RPS27A, UBA52, UBB, UBC
